# epidermal spongiosis

Organism: Mus musculus
Source: Mouse Genome Informatics, Mammalian Phenotype annotations of single-gene genotypes

intercellular edema within the epidermis

Genes whose perturbation gives this phenotype (1):
- Flg (filaggrin): Flg<ft>/Flg<ft> PMID:23844115

Identifier: MP:0009795
Parent terms: is a skin edema
